# ML106

Organism: Homo sapiens
Source: Probes & Drugs

Targets (22):
- CYP2C19 (cytochrome P450 family 2 subfamily C member 19): biochemical pActivity 5.4
- LEF: biochemical pActivity 4.6
- AMPC: biochemical pActivity 6.45
- EGFR (epidermal growth factor receptor): biochemical pActivity 6.64
- CLK2 (CDC like kinase 2): biochemical pActivity 6.17
- CYP2D6 (cytochrome P450 family 2 subfamily D member 6 (gene/pseudogene)): biochemical pActivity 6.4
- RECQL (RecQ like helicase): biochemical pActivity 4.4
- HPGD (15-hydroxyprostaglandin dehydrogenase): biochemical pActivity 4.8
- CLK4 (CDC like kinase 4): biochemical pActivity 7.3
- CLK1 (CDC like kinase 1): biochemical pActivity 7.43
- HSD17B10 (hydroxysteroid 17-beta dehydrogenase 10): biochemical pActivity 4.6
- ALDH1A1 (aldehyde dehydrogenase 1 family member A1): biochemical pActivity 4.55
- CLK3 (CDC like kinase 3): biochemical pActivity 6.33
- LMNA (lamin A/C): biochemical pActivity 4.85
- DYRK1B (dual specificity tyrosine phosphorylation regulated kinase 1B): biochemical pActivity 6.26
- DYRK1A (dual specificity tyrosine phosphorylation regulated kinase 1A): biochemical pActivity 7.57
- KDM4E (lysine demethylase 4E): biochemical pActivity 4.5
- MAPK1 (mitogen-activated protein kinase 1): biochemical pActivity 5.03
- ALOX15 (arachidonate 15-lipoxygenase): biochemical pActivity 4.5
- CYP2C9 (cytochrome P450 family 2 subfamily C member 9): biochemical pActivity 6.1
- TSHR (thyroid stimulating hormone receptor): biochemical pActivity 4.9
- MAPT (microtubule associated protein tau): biochemical pActivity 4.72
